GO term: cellular response to high light intensity
Species: Homo sapiens
Database: Gene Ontology annotations
Description: Any process that results in a change in state or activity of a cell (in terms of movement, secretion, enzyme production, gene expression, etc.) as a result of a high light intensity stimulus.
Identifier: GO:0071486
Parent terms: is a response to high light intensity; is a cellular response to light intensity
Aspect: biological process
Evidence codes: IEA electronic annotation; ISS sequence or structural similarity

Genes annotated directly (2):
- SLC24A2 (solute carrier family 24 member 2): involved in, ISS
- SLC24A4 (solute carrier family 24 member 4): involved in, IEA
